GO term: isoleucine-tRNA ligase activity
Species: Mus musculus
Database: Gene Ontology annotations
Description: Catalysis of the reaction: L-isoleucine + ATP + tRNA(Ile) = L-isoleucyl-tRNA(Ile) + AMP + diphosphate + 2 H+.
Identifier: GO:0004822
Synonyms: isoleucyl-tRNA synthetase activity
Parent terms: is a aminoacyl-tRNA ligase activity
Aspect: molecular function
Evidence codes: IBA biological aspect of ancestor; IEA electronic annotation; IMP mutant phenotype; ISO sequence orthology; ISS sequence or structural similarity

Genes annotated directly (2):
- Iars2 (isoleucine-tRNA synthetase 2, mitochondrial): enables, IEA; ISS; IBA
- Iars1 (isoleucyl-tRNA synthetase 1): enables, IMP PMID:12060739; IEA; ISO; ISS; 1 more
